Cell type: Neuron, Embryo
Species: Homo sapiens
Database: CellMarker 2.0
Cell Ontology: CL:0000540
Papers: NeuN, a neuronal specific nuclear protein in vertebrates. Development (Cambridge, England) 1992 (PMID 1483388) | Expression of the neuron-specific FE65 gene marks the development of embryo ganglionic derivatives. Developmental neuroscience 1994 (PMID 7867517) | Single-Cell RNA Sequencing of Human Embryonic Stem Cell Differentiation Delineates Adverse Effects of Nicotine on Embryonic Development. Stem cell reports 2019 (PMID 30827876)
Tissue: Embryo
Condition: normal

Marker genes (4):
- APBB1 (amyloid beta precursor protein binding family B member 1): reported as FE65; experiment (PMID 7867517)
- LHX2 (LIM homeobox 2): experiment (PMID 30827876)
- NR2F1 (nuclear receptor subfamily 2 group F member 1): experiment (PMID 30827876)
- RBFOX3 (RNA binding fox-1 homolog 3): experiment (PMID 1483388)
